Organism: Homo sapiens
Source: DSigDB
Evidence: ChEMBL activity

Targets (4):
- CACNA1H (calcium voltage-gated channel subunit alpha1 H): EC50 5150.0 nM
- CYP2D6 (cytochrome P450 family 2 subfamily D member 6 (gene/pseudogene)): AC50 794.33 nM; Potency 794.3 nM
- CYP3A4 (cytochrome P450 family 3 subfamily A member 4): Potency 15848.9 nM
- HIF1A (hypoxia inducible factor 1 subunit alpha): Potency 10000.0 nM; Potency 25118.9 nM

Compound: oxatomide
